Organism: Mus musculus
Source: MSigDB 2026.2.Mm, GO biological process

Members (6):
- Mkx (mohawk homeobox)
- Gdf7 (growth differentiation factor 7)
- Scx (scleraxis scleraxis bHLH transcription factor)
- Bmp4 (bone morphogenetic protein 4)
- Lrrc32 (leucine rich repeat containing 32)
- Nr5a2 (nuclear receptor subfamily 5, group A, member 2)

Set: GOBP_TENDON_FORMATION
tendon formation
Exact source: GO:0035992
